Nevus
Homo sapiens, miEAA, miRWalk Diseases mature

microRNAs (4):
hsa-miR-205-5p hsa-let-7b-3p hsa-let-7b-5p hsa-miR-193b-3p
